Organism: Homo sapiens
Source: GenCC gene-disease validity submissions

Genes (1):
- RORB (RAR related orphan receptor B): strong (autosomal dominant, Labcorp Genetics (formerly Invitae)) PMID:23279911 PMID:24355400; strong (autosomal dominant, PanelApp Australia) PMID:27352968 PMID:32162308; strong (autosomal dominant, G2P) PMID:27352968 PMID:32162308

Disease: epilepsy, idiopathic generalized, susceptibility to, 15
Identifier: MONDO:0032699
